# Norovirus Hu/GII.4/HS288/2012/USA NTPase (gene: POL)

Organism: Homo sapiens
Source: Enrichr library Virus-Host PPI P-HIPSTer 2020
Set type: human proteins that interact, or are predicted to interact, with a virus or viral protein
Resource: http://phipster.org/

Genes (12):
- YWHAE (tyrosine 3-monooxygenase/tryptophan 5-monooxygenase activation protein epsilon)
- YWHAQ (tyrosine 3-monooxygenase/tryptophan 5-monooxygenase activation protein theta)
- YWHAH (tyrosine 3-monooxygenase/tryptophan 5-monooxygenase activation protein eta)
- YWHAB (tyrosine 3-monooxygenase/tryptophan 5-monooxygenase activation protein beta)
- STAT1 (signal transducer and activator of transcription 1)
- PKM (pyruvate kinase M1/2)
- GRB2 (growth factor receptor bound protein 2)
- VCP (valosin containing protein)
- SRC (SRC proto-oncogene, non-receptor tyrosine kinase)
- YWHAG (tyrosine 3-monooxygenase/tryptophan 5-monooxygenase activation protein gamma)
- YWHAZ (tyrosine 3-monooxygenase/tryptophan 5-monooxygenase activation protein zeta)
- BRCA1 (BRCA1 DNA repair associated)
